PMC10136283__F7
Homo sapiens, Harmonizome dataset PFOCR Pathway Figure Associations 2024

KEGG pathway map for Wnt signaling pathway (Pathway Figure Optical Character Recognition, )

Study: PMC10136283
Link: https://pfocr.wikipathways.org/figures/PMC10136283__F7.html
Set type: pathway
Association: protein-pathway associations extracted from figures in published literature
Measurement: association by literature curation

Genes (16):
BAMBI, ROCK2, SMAD3, SOST, STOM, SFRP4, SFRP2, APC, RBX1, RHOD, SIAH1, INVS, NOTUM, NLK, SMAD4, RYK
